ATP6V1A
Homo sapiens, miEAA, miRTarBase mature

microRNAs (46):
hsa-miR-5008-5p hsa-miR-513b-5p hsa-miR-4756-5p hsa-miR-30c-1-3p hsa-miR-6513-5p hsa-miR-138-1-3p hsa-miR-6851-3p hsa-miR-149-3p hsa-miR-6779-5p hsa-miR-3689c hsa-miR-6788-5p hsa-miR-30b-3p hsa-miR-6133 hsa-miR-4739 hsa-miR-6785-5p hsa-miR-7106-5p hsa-miR-6886-3p hsa-miR-450a-1-3p hsa-miR-6780a-5p hsa-miR-6129 hsa-miR-5003-5p hsa-miR-6127 hsa-miR-4728-5p hsa-miR-6873-5p hsa-miR-1-3p
hsa-miR-3689a-3p hsa-miR-1273h-5p hsa-miR-30c-2-3p hsa-miR-6799-5p hsa-miR-4510 hsa-miR-7977 hsa-miR-4530 hsa-miR-4284 hsa-miR-4704-5p hsa-miR-299-5p hsa-miR-361-5p hsa-miR-887-5p hsa-miR-6130 hsa-miR-6883-5p hsa-miR-24-3p hsa-miR-3913-5p hsa-miR-1321 hsa-miR-3122 hsa-miR-3689b-3p hsa-miR-6740-5p hsa-miR-26b-5p
